Central vacuole
Homo sapiens, Enrichr library Jensen COMPARTMENTS

Set type: proteins located in a subcellular compartment
Resource: http://compartments.jensenlab.org/

Genes (64):
- DEFA1 (defensin alpha 1)
- PAH (phenylalanine hydroxylase)
- CCL13 (C-C motif chemokine ligand 13)
- RAB4A (RAB4A, member RAS oncogene family)
- PPA1 (inorganic pyrophosphatase 1)
- TCIRG1 (T cell immune regulator 1, ATPase H+ transporting V0 subunit a3)
- ATP6V0A4 (ATPase H+ transporting V0 subunit a4)
- HMBS (hydroxymethylbilane synthase)
- WNT10A (Wnt family member 10A)
- RAB5A (RAB5A, member RAS oncogene family)
- SEC61A1 (SEC61 translocon subunit alpha 1)
- DEFA3 (defensin alpha 3)
- VPS16 (VPS16 core subunit of CORVET and HOPS complexes)
- ATP6V0A1 (ATPase H+ transporting V0 subunit a1)
- ATP11A (ATPase phospholipid transporting 11A)
- PGRMC1 (progesterone receptor membrane component 1)
- GABARAPL1 (GABA type A receptor associated protein like 1)
- MAP1LC3B (microtubule associated protein 1 light chain 3 beta)
- GLUD1 (glutamate dehydrogenase 1)
- MT-ATP8 (mitochondrially encoded ATP synthase 8)
- SOCS1 (suppressor of cytokine signaling 1)
- EEA1 (early endosome antigen 1)
- PLEK (pleckstrin)
- SLC47A1 (solute carrier family 47 member 1)
- CLCN4 (Cl-/H+ antiporter 4)
- VPS4A (vacuolar protein sorting 4 homolog A)
- CLCN1 (chloride voltage-gated channel 1)
- OSTM1 (osteoclastogenesis associated transmembrane protein 1)
- GGT1 (gamma-glutamyltransferase 1)
- GABARAPL2 (GABA type A receptor associated protein like 2)
- NPB (neuropeptide B)
- AKAP5 (A-kinase anchoring protein 5)
- WIPI1 (WD repeat domain, phosphoinositide interacting 1)
- NMUR2 (neuromedin U receptor 2)
- DEFA1B (defensin alpha 1B)
- CLCN5 (Cl-/H+ antiporter 5)
- XK (X-linked Kx blood group antigen, Kell and VPS13A binding protein)
- AGFG1 (ArfGAP with FG repeats 1)
- EN1 (engrailed homeobox 1)
- TPCN2 (two pore segment channel 2)
- PTPRC (protein tyrosine phosphatase receptor type C)
- EXOC8 (exocyst complex component 8)
- SLC47A2 (solute carrier family 47 member 2)
- VPS4B (vacuolar protein sorting 4 homolog B)
- EXOC2 (exocyst complex component 2)
- PNPLA8 (patatin like domain 8, phospholipase A2)
- HMGA2 (high mobility group AT-hook 2)
- EXOC7 (exocyst complex component 7)
- CLCN7 (Cl-/H+ antiporter 7)
- SEC13 (SEC13 homolog, nuclear pore and COPII component)
- VPS45 (vacuolar protein sorting 45 homolog)
- ATP6V0A2 (ATPase H+ transporting V0 subunit a2)
- GYPA (glycophorin A (MNS blood group))
- CTTNBP2 (cortactin binding protein 2)
- GGT2P (gamma-glutamyltransferase 2, pseudogene)
- HSD17B10 (hydroxysteroid 17-beta dehydrogenase 10)
- SRI (sorcin)
- CHMP6 (charged multivesicular body protein 6)
- AGPS (alkylglycerone phosphate synthase)
- RNH1 (ribonuclease/angiogenin inhibitor 1)
- HMGA1 (high mobility group AT-hook 1)
- GFRA1 (GDNF family receptor alpha 1)
- RAPGEF1 (Rap guanine nucleotide exchange factor 1)
- PIKFYVE (phosphoinositide kinase, FYVE-type zinc finger containing)
